Gene set: erythroblast
Species: Homo sapiens
Database: Harmonizome dataset TISSUES Text-mining Tissue Protein Expression Evidence Scores
Description: Any of the nucleated cells normally found only in bone marrow that develop into erythrocytes. (BRENDA Tissue and Enzyme Source Ontology, BTO_0001571)
Set type: tissue
Association: protein-tissue associations from automated text-mining of biomedical literature
Measurement: association by text-mining

Genes (1604):
SEC23B, EPO, EPOR, TFRC, HBG2, CD34, KLF1, NPTN, FTH1, ALAS2, HBB, CDAN1, FTL, IL3, TAL1, GATA1, EPB41, ICAM4, ABCB7, PGAP6, HBE1, THRA, GYPA, GATA2, TF,
RARS1, SPI1, SPTB, NFE2, JAK2, MYB, CD36, GYPE, ALAS1, ATG4D, SCARB2, HBM, TRIM10, TMPRSS2, SLC25A38, SCARB1, BCL11A, CD33, BCL2L1, GYPC, DYRK3, BRPF3, KITLG, SPECC1, GDF15,
SLC4A1, CSF2, ANK1, PIGA, DNAH8, EDRF1, DIAPH3, EPB42, RPS14, FUT4, FECH, LMO2, HAMP, DAPK2, CAT, SLC45A3, CALM3, CALM2, MGAM, CALM1, HBA1, GFI1B, HBA2, HBZ, TM9SF4,
SHMT2, ZFPM1, HERC6, CYGB, CRP, TSPO2, THPO, NPRL3, TRIM58, MAEA, SOD2, SCN2A, ITGB3, MPL, SOX6, ART1, ERG, SEC23A, HBD, FOXO3, ITGA2B, RHCE, GPX4, GPX5, UBE2O,
ETV1, ETS1, ATG4A, RHD, TNFSF10, PAGE4, SLC25A37, RIOK3, CD47, FASLG, LYN, TMCC2, GFI1, HMGN2P46, MAN2A1, AKT1, RHAG, ACKR1, MAFB, TP53, G6PD, GOT1, DMTN, PKLR, RPS19,
XPO7, HMG20B, GRSF1, GSR, HBS1L, SRC, GAB2, GOT2, CD7, DECR1, SKI, LRRC32, ADA, CSN1S1, EIF2S1, SLC4A3, GAPDH, RETREG1, ANKHD1, HMBS, PKM, F2, BCAM, UROS, CYB5A,
LYZ, NME7, INS, EPB41L2, PODXL, SLC25A20, CKAP2, PLEK2, ZBTB7A, DNASE2, TTC7A, PLAGL2, EGFR, MLXIP, DCBLD2, WFDC12, CD79A, GLRX5, LPO, KRAS, NT5E, HNRNPLL, GP2, GSPT1, NRAS,
VWCE, ITGA5, ERMAP, PLA2G1B, ACO1, MAN2A2, ITGA4, IPO4, PABPC4, KEL, PPOX, CBFA2T3, ID2, TFR2, PFKM, IL11, RET, VCAM1, F3, HRAS, EPB41L1, ALAD, ABCB10, ADD2, EIF4B,
EIF2AK1, CD38, RGMA, LYL1, CD59, NUSAP1, ATG13, SP6, TPM1, CA2, ETV4, CA1, SERPINC1, ADCY4, CCNG2, CD4, HP, RPS13, HSP90AA1, CD19, SUCNR1, RFXAP, HPR, PIM3, KIF23,
EIF5, CCBE1, RNASEH2A, KCNH3, ADCY7, EEF2, AGO2, KAT2A, FABP9, MIR221, BCHE, STAM2, TWSG1, CSDE1, ADCY5, ADCY9, FLT3, CD68, SPIC, RUNX1, OR51E2, STOM, EIF2S2, SPRY1, ADCY1,
FTMT, ADCY3, MPO, HDAC9, CD44, RPN2, ADCY6, ABO, CP, ETV5, ELK4, TCEA1, IL6, CR1, TPMT, MTHFR, ADCY10, ADCY8, TMOD3, MGAT2, CNBP, PLAAT3, CSF2RB, EIF4E, SLC26A8,
PDZK1IP1, GABPA, ATP11A, CD5L, EIF4G1, H2BC26, H2BC18, H2BC9, H2BC5, SPTA1, H2BC1, SELP, EIF1AX, CD2, GPI, FYB1, MBNL2, VWF, ITPRID2, ACIN1, STEAP3, H2BC7, H2BC4, PIWIL4, NOTCH1,
PGK1, SPRY2, ATP5IF1, DNAJB1, NR2C1, APEH, INSL4, NME1, EYA4, GSTA3, GSTA2, GSTA4, GSTA1, EIF1AY, CUX1, CSF3, SRY, BRD1, STAT3, F5, HSPA4, DIAPH2, ATG4B, PSMA7, ANXA5,
VSIG4, ICAM1, GTF2B, CASP3, CCND2, ALPG, ALPL, ALPP, GLB1, HFE, RPL11, PGD, MERTK, CDCA8, ITGAM, KLF13, SEC24B, GPR15, HDAC5, NCAM1, HK1, BPGM, AKR1B1, SPOP, NR3C1,
PTBP1, CDH1, CASP10, UBE2S, HPX, FKBP4, RARA, PROS1, SLC2A1, BTNL2, LOX, TPI1, MIR223, SIRPA, CCR5, LSM1, PPIC, EWSR1, TCF12, DNM2, TBP, TEC, SH2D2A, BCL2L11, STAT5B,
H2AC18, H2AC19, H2AC20, INSR, MYC, ACP3, SLC11A2, ERVW-1, HSPA8, H3-7, PTH, AK1, SRRM1, H3-3B, H3-3A, PPT2, NAAA, STAT5A, PPBP, MB, CFI, ALB, KRT83, POFUT1, AHSP,
ANKH, GGT1, SMARCA4, TMOD1, KDM1A, KAT7, SRGN, LGALS7, KCNN4, UBE2H, MDH1, GET1, UBE2K, PPID, ACE, HMOX1, SELE, NOS3, NLRX1, RAB4A, MDH2, SLC14A1, ADD1, EEF1A1, ADD3,
KMT2A, PABPC1, GTF2H3, AGAP3, OTC, DHFR, APOA1, MST1R, HLA-C, ART4, C1GALT1C1, CALD1, TNF, TRIM28, FN1, ALOX15, PAPSS1, TKT, PDS5B, RB1CC1, CYB5R3, SLC26A7, CFP, ELF4, CIB1,
PEX10, KRT84, PCBP2, LMNB1, DNASE1, ODC1, PRDX2, LATS1, CCR4, UROD, UBE2D2, SLA, MAN1B1, EIF4H, RPAP3, MAPK9, ACHE, ANK2, PF4, HBG1, ACRBP, GPX1, COMT, AQP1, CSNK2A1,
GP9, ETS2, NMUR1, ADCY2, CD55, GATA3, CDX4, GDF3, F8, H2AC8, H2AC4, GRB2, APOB, GSS, SPRED1, CSF2RA, SUMF1, F7, H2AC14, H2AC7, H2AC12, H2AJ, TAAR8, SNORA29, RAC2,
MACROH2A2, SPEN, H2AC17, H2AB1, H2AB2, H2AZ2, H2AC11, ITCH, CYB5R5, ING4, ANXA7, C3, AGO1, ENGASE, TRIM37, ITGB1, LDHA, LTF, FCGR2A, ADAMTS13, MACROH2A1, CYB5R4, C8B, SHE, CDC37,
SLC12A6, EEF2K, OR51B5, ACTG1, IL1B, CYB5R1, GALT, CYB5R2, RNASE1, PPP1R2, CXCL8, OR10A4, UGT1A1, PLAT, PGF, ELF2, ACTB, CAST, SERPINB6, TTR, DMGDH, SLC12A7, PEX14, ALOX5, HLA-A,
PNP, DHCR24, POMC, TARS2, EIF5A, SELL, MIPEP, HPRT1, THBD, PHC3, RNASEL, DLL1, SORD, GCG, VPS13A, TG, STIP1, ESD, PLA2G10, APRT, VARS1, PLA2G2A, MNT, LMAN1, UGT1A6,
SSB, LCAT, DNAJA1, LAMA5, JMJD6, TSFM, SLC25A17, PPA1, EIF4A2, RNH1, GLO1, GPX3, UBA1, EDN1, IGHV3-30, FADS1, ATP12A, BSG, ATP4A, RD3, LPA, LALBA, GSTM1, COX5A, GBA2,
MEFV, SCP2, SYK, IGF1, IMMT, POLR3GL, ARL6IP5, RPS6, NT5C3A, YRDC, QTRT2, EGOT, SPR, SRI, GUSB, USP5, HNRNPK, PGM2L1, PAK2, PPP1R8, SCAND1, IL2, GALK1, PDE5A, ALOX12,
ATP8A1, FCGR1A, CTSD, TST, CCR3, FN3K, ACAA2, IDH3A, QTRT1, EPGN, PGM1, PTGDR, SHB, CD163, ITPA, OR10K1, THBS1, PEPD, OAZ1, PRF1, SH2D3C, TBK1, SAG, OTOA, LDHC,
EIF5B, PSMD4, TSPYL1, OGT, ALDOC, EEF1A1P6, BLOC1S6, TNFRSF1B, CTSC, ITGA2, IDH3G, ALDOB, ACP1, TSPO, GSTM2, ELN, ALDOA, B2M, LINS1, ADO, TUBA1A, GNPAT, XK, ADORA2B, MAPT,
COL1A2, CTSE, MFGE8, TXN, PGM2, CFH, CS, GNA15, SELENOS, IDH3B, PRPS1, YJU2B, AMPD3, DCPS, EIF2AK2, CDSN, HOOK3, REN, CA4, HIF1A, RHOBTB2, ACYP1, ANG, PRPS2, THY1,
PTS, RPIA, CD58, LIAS, SLC12A4, ACSL6, AHR, ACYP2, CD40LG, FN3KRP, GSTT4, GSTT1, DBH, ADK, MCF2, CSN2, FCGR3B, PCMT1, BNIP3L, CA5A, SLC6A7, KL, RPS27A, UNG, PIK3C2A,
CYP2B6, CTRL, ACAA1, CPOX, TAT, AHCY, GGT2P, CEACAM8, LIN37, UBC, SAA1, HSPD1, LDHB, FADS2, MMP3, HAGH, ARID1B, UBB, FOXG1, GUCY2C, IL2RA, CA3, NPR1, BLVRB, CA6,
CSNK2B, C1S, IFNB1, PON1, OAT, LMNB2, ADSL, PRTN3, TYR, C2, CFTR, GFER, B4GALNT2, PDXK, GMPR2, EDNRA, TRIM21, NR3C2, NXT1, ABCD3, CA8, ALDH1B1, CSH2, PEX1, COG2,
IFT122, CD5, CANX, TYMS, LGALS1, JRK, MIP, SNHG12, PLG, ELANE, CCR2, PEX3, MMD, CA5B, CA7, VCL, NAGA, CXCR6, TMPRSS6, STOML2, NEU3, LAP3, HAS1, CFB, CTDSPL2,
NANP, SEMA7A, C5AR1, AP2M1, SLC9A1, B3GALNT1, SLC40A1, RHBG, HRC, PNPO, CD46, AK2, GMPR, SULT1A4, RHCG, FBL, TDO2, ERAS, IL10, ENO2, POLQ, FAH, B3GAT1, IL1RN, CA14,
GGCT, ALDH2, ATP2B2, GALE, TCHP, PRPS1L1, SMPD2, ALDH3A2, PGAM1, SERPINB1, SCAND3, ASRGL1, FBLL1, TTC27, SUDS3, F13A1, RPS10, PHF20L1, HMGB2, RRBP1, CNDP2, ASPN, CSH1, PANX1, DBR1,
GNA11, AMPD2, FCGR3A, CDIPT, FLAD1, C4A, RPS24, PGAM2, FGD1, GNAS, H1-1, UMPS, PYGB, LDHAL6B, PYGL, IFNA1, PYGM, PRSS21, ADPRH, MRAP, GALNT13, NQO1, MPST, PARP1, ESAM,
DMRTA1, CCL2, CHPF, PNMA1, PALMD, KNG1, PRODH, CA12, H1-5, HGS, MLX, DNTT, LDHAL6A, RPL10AP3, NDUFAB1, H1-4, SLC2A2, HK2, GUK1, BGLAP, PRRC2A, MTR, PGBD1, PDCL3, CR2,
RPS17, TADA1, LARS1, EIF1, QKI, SERPINA4, FUT2, RAP2A, CCT8, MBTPS1, COMMD7, MPP1, CA13, MBL2, SNRNP40, FLT1, PEX26, SLC18A2, COMP, IL1A, APOE, HLA-DRB1, MGAT4C, QARS, TPP2,
TCN2, LBR, PEX6, LEP, CTSA, H4C3, H4C2, H4C1, H4C6, H4C5, H4C4, H4C12, H4C11, H4C9, H4C8, H4C15, H4C14, H4C13, H4C16, SH3BGRL2, PEX2, IL4, DAND5, OAZ2, RPL35A,
C9, FLOT2, GCLC, AMPD1, SPPL3, SIVA1, PTPRC, GBA1, IGHV4-39, DNAJA2, HSPBP1, PRDX5, ABCC1, ALDH1A1, CYCS, HJV, FANCB, AFP, CBLIF, TAP1, SH2D3A, BBS2, UBE2A, GPAM, SLC17A5,
NDUFA5, UQCRFS1, APCS, PCLAF, UBE2D4, GGH, GASK1B, PHB2, NPPA, IRF6, GC, MMP20, SERPINA2, TSKU, TANC1, AVP, TMOD4, NARF, TGFB1, C1R, IDH2, GALNT15, TALDO1, UBE2G1, SCAND2P,
ADRB2, DHRS2, IVL, TREX1, UBE2E1, BBS1, TGM1, UBE2T, AHSG, GPT, SERPING1, CMAS, CA9, SLC14A2, HM13, PBXIP1, HLA-B, PISD, FLOT1, GMPS, VEGFA, AHSA1, RPL5, CYP2E1, PNPLA6,
ALLC, ATP2B1, TARS1, UBE2E3, SMUG1, NAPRT, CPSF6, NSL1, BATF, QDPR, IDE, AARS1, TRHDE, CR1L, EZR, GFUS, CHRNA10, OSGEP, MSMB, CCT5, DNMT3B, SHPK, PGM3, PEX12, DEFB128,
GLS2, ACP2, TYRL, NME3, FKBP5, EIF3G, B3GNT3, PGP, SERPINE1, ITGAL, CILK1, CCS, EMP2, TDRD6, CFHR1, PEX16, COX6CP4, OMD, CAMP, PLA2G7, PEX13, EEFSEC, CLEC2A, TIMP1, SPTBN1,
KLHL27, AMELY, MTRR, HMGA2, RHO, CYLD, FAM234A, APOL1, GPT2, ADRB1, CKMT1A, PAH, AMELX, SLC29A1, H1-0, SERPIND1, CRYL1, SAA2, HNMT, SMARCB1, PHKA2, MACO1, MN1, F9, PER1,
FOLR1, RNPEP, MCM8, PIGG, NME4, HIVEP3, MUC5B, HPGDS, SULT2A1, CKMT2, G6PC1, CCR1, CAPN2, PROM1, IGFBP3, TKFC, MGP, FCGR2B, HBQ1, UBE2G2, SEBOX, CALR, CPB2, NONO, RPL10A,
PIP5KL1, HMGB3, KMT5B, TBCD, CXCL1, PALM, SLC19A2, NME2, PYCR1, MIF, NBPF10, AQP3, FUT1, PTPN11, EXOSC4, ABCC4, SMG6, CD22, UBE2L3, KHDRBS3, CKMT1B, LCK, UBE2E2, FOLR2, TTN,
TGFBR3, CDC34, APOH, OR1L3, CST3, STAG1, MAF, POLDIP3, CRAT, HOPX, FMR1, CUL3, PIP5K1A, MARVELD3, YBX1, RBMS2, TES, CUL2, PYCR2, ATG7, TERT, TNFSF13B, XG, NAALAD2, RDX,
NLRP4, PLA2G15, RAP2C, SPMAP2, MCCC1, GSN, CTDSP2, EIF2AK4, PYCR3, LGALS13, ICMT, SLC10A2, RFC1, LCN2, DEFB118, PTGS2, HNRNPC, CRLS1, MMP9, IL6R, NT5C2, RIN3, F12, NMNAT3, ACAP1,
MNS1, F2R, IL17RE, ATP2B4, SUCLG1, SECISBP2, FDX1, CTSB, CSN3, IL17A, OPLAH, PRMT5, F10, MMP1, MGARP, IGKV1D-42, PUDP, CCNB2, CLEC7A, FADS3, GPR176, BTC, METAP1, MAEL, GTPBP6,
PGR, PIP5K1B, TOP1, SERPINF2, CHL1, PIP5K1C, RPE, CACNB4, NFE2L2, UBE2I, SARS1, COL2A1, GLTP, LCA10, IFNG, CHKA, SAMHD1, ATP1A1, CMC2, IL17RD, ASL, IL5, UGT2B7, THRB, TPO,
ABTB1, SCD, TNFRSF11B, UBE3A, MUC21, KNTC1, CD9, SLC25A28, TWF2, BRWD1, MSTO1, CYP4V2, ESCO2, PRDX1, CACNB2, KAT6A, TPT1, LUC7L3, H1-3, RPS26, DHODH, MBP, MMUT, MYLK, CALCA,
GPANK1, ABCB8, SST, SIGLEC14, AKR1C2, SLC16A7, SARNP, MMS19, FBXL20, TANC2, FXYD2, CKB, ARL5A, PTPRD, CYP2A13, A4GALT, IGHV4-34, SYNM, PTPN12, AMD1, CAPN1, SERPINA1, TSPAN17, LTA4H, NELFE,
ALOX15B, TCN1, CD63, MTAP, UBE2C, PLEKHG5, FH, HK3, SALL2, VASP, LPL, GPR156, PGLS, RALB, CD52, ZNF79, CD8B, DPPA2, PPT1, HARS1, BHMT2, PAOX, GNB3, SLC16A3, PLAA,
GCNT2, ATP5MJ, CLEC11A, CBS, CENPV, ASB16, CD48, EMC3, PPIG, ODAM, TGM4, CD99, EIF2B5, SYCN, ALK, SLC11A1, GNAI1, GPLD1, RSF1, GSTP1, UCHL3, HNRNPDL, GOT1L1, NUDT5, IMPA1,
TXNL4B, CRYGS, MNX1, CD177, AMTN, CKM, ART3, ANXA6, TERF2, GALK2, PI3, SYN1, CENPQ, RBSN, HLA-E, TREM1, EXOSC8, SLC19A1, PPP1R12A, LCN6, GH1, MGAT5, RNASET2, PER2, CD80,
CD1E, SEPTIN1, HEPH, ZDHHC23, TNNT2, PTPA, SLC16A4, RPS25, LST1, ABCD2, ATP1A4, NAA50, IL18, TUFM, ENTPD2, NOS2, IL33, ENAM, CTSS, RIPK4, CPAMD8, FOLH1, TMEM53, KRT19, MYO15B,
TGM2, NOP10, S100A12, BAX, PLEK, CRYAA, OLR1, CCR8, SMPD1, PCTP, ZHX2, ASB14, CHRNE, RPL14, CCNH, PLS1, EGLN1, TAC1, GCLM, PRSS58, CAPNS1, PSMB4, RAPGEF1, PFKL, MPI,
CD6, AMBN, TLCD4, SSR1, FBXO17, DPT, KCNN1, MIB2, BCR, CXCL12, UBE2N, AOX1, AADACL3, CRYGB, TUBGCP3, EXOC6, UBR5, PIH2, PIEZO1, SON, SHMT1, CADM1, CCT6A, PTH1R, SPNS2,
DENND2B, SHD, APOA2, RBM15, PHIP, ABCE1, LSS, ACER1, ANGPT2, GCK, DCP2, ADORA2A, PTPN1, CLU, CLNS1A, PIR, CACNA1B, EIF4A3, SNRPA, EMP1, MSN, ABCB6, ZNF197, CCL3, IFNA2,
AGXT, ANXA4, MPIG6B, TFE3, TMPO, OSTN, PDE7B, PTPN3, LRP5, ZNF17, LIG1, TRIAP1, GLS, RALA, UBE2M, RNF31, AP1M2, LBP, FUT3, PIDD1, MAGEE1, SGPL1, EIF2B2, RTN3, SALL1,
PLEKHM3, PRH2, CLPS, ELP6, XDH, TMEM259, CNOT2, GAN, CYP1A1, REL, UBA3, FGR, PLEKHN1, NTPCR, UNC119B, ARHGEF3, GPHB5, PAFAH1B3, PAFAH1B2, SLC16A1, ADH1B, PTER, CAVIN2, OR6C2, ARHGAP4,
KCTD6, HRG, ATIC, RIC8A, NDUFB9, ATG5, UNC45B, PAIP2, AGL, EPB41L4A, SUCLG2, ARAP2, RASA3, ROCK2, ICA1, CPS1, PTGIR, NOTO, MAOB, TYMP, RNASE3, MKNK2, MON1A, AMY2A, GP1BA,
GSTO2, POR, LGALS3, NCOA2, PNPT1, PRL, CRYGC, TNNI3, BMP6, CYBRD1, RETN, EARS2, NFYB, RDH11, SERPINA6, SIAE, IGHG4, NHP2, HSPG2, FAM3B, EIF4EBP1, MIR26B, CARM1, TRH, PDE4D,
KCNN3, GRIK4, DDX21, DLST, RUSC2, SSPN, FCER2, CMPK1, EXOC5, SERPINA7, SUOX, HAND2, PRH1, PRSS1, HCCAT5, DDX19B, PALLD, CD24, CXCL16, LRSAM1, SMTNL1, ITGB2, PROK2, ATP5F1E, ABCC3,
CTH, SAMM50, ECI1, RAD23A
